Organism: Saccharomyces cerevisiae S288C
Source: Alliance of Genome Resources disease annotations
Evidence codes: IEA electronic annotation

Associated genes (1):
- SRM1 (Ran guanyl-nucleotide exchange factor): implicated via orthology, IEA based on RCC1 (Hsa)

Disease: infection-induced acute-onset axonal neuropathy
A motor neuron disease characterized by acute onset of progressive muscle weakness and axonal sensorimotor neuropathy following an infection or febrile episode in infancy or early childhood that has material basis in homozygous or compound heterozygous mutation in the RCC1 gene on chromosome 1p35. Affected individuals may have progressive cerebral and cerebellar atrophy and may have recurrent episodes resulting in loss of ambulation, long-term ventilatory support, or early death.
Identifier: DOID:0070798
Synonyms: IIAAN
Parent terms: is a autosomal recessive disease; is a motor neuron disease; is a axonal neuropathy
